GO Biological Process Annotations 2023
Organism: Homo sapiens
Source: Harmonizome
curated annotations of genes with biological processes

DAXX, HSF1 (cellular response to diamide)
CCL20, CCR6 (thymocyte migration)
PEX16, PEX19, PEX3, PEX5, RAB8B (protein import into peroxisome membrane; The targeting of proteins into the peroxisomal membrane. The process is not well understood, but both signals and mechanism differ from those involved in peroxisomal matrix protein import. (Gene Ontology, GO_0045046))
GJA5 (regulation of Purkinje myocyte action potential; Any process that modulates the frequency, rate or extent of action potential creation, propagation or termination in a Purkinje myocyte. This typically occurs via modulation of the activity or expression of voltage-gated ion channels. (Gene Ontology, GO_0098906))
AURKA, CEBPB, IL6 (liver regeneration; The regrowth of lost or destroyed liver. (Gene Ontology, GO_0097421))
ADIPOQ (positive regulation of metanephric podocyte development; Any process that activates or increases the frequency, rate or extent of metanephric glomerular visceral epithelial cell development. (Gene Ontology, GO_2000478))
SIRT3 (regulation of catalase activity)
AIRE (central tolerance induction to self antigen)
NT5C1A, PNP (dAMP metabolic process)
TRMT10A, TRMT10B, TRMT5 (tRNA N1-guanine methylation)
ABCE1, HSPA1A, NPM1, TMBIM6 (regulation of endoribonuclease activity; Any process that modulates the rate, frequency or extent of the catalysis of the hydrolysis of ester linkages within ribonucleic acid by creating internal breaks. (Gene Ontology, GO_0060699))
SLC38A3, SLC38A7, SLC38A9 (asparagine transport; The directed movement of asparagine, alpha-aminosuccinamic acid, into, out of or within a cell, or between cells, by means of some agent such as a transporter or pore. (Gene Ontology, GO_0006867))
POU4F2 (negative regulation of amacrine cell differentiation)
ABCC11, ABCC5, SLC25A23, SLC25A24, SLC25A5 (purine nucleotide transport; The directed movement of a purine nucleotide, any compound consisting of a purine nucleoside esterified with (ortho)phosphate, into, out of or within a cell. (Gene Ontology, GO_0015865))
AGBL1, AGBL2, AGBL4, AGBL5, AGTPBP1 (protein side chain deglutamylation; The removal of a glutamate residue from the side chain of a protein. Glutamate side chains are added to glutamic acid residues within the primary protein sequence during polyglutamylation. (Gene Ontology, GO_0035610))
BAAT (bile acid conjugation; The process in which bile acids are covalently linked to taurine or glycine. (Gene Ontology, GO_0002152))
ALOX15, CD300LF, SHPK (cellular response to interleukin-13; Any process that results in a change in state or activity of a cell (in terms of movement, secretion, enzyme production, gene expression, etc.) as a result of an interleukin-13 stimulus. (Gene Ontology, GO_0035963))
CYP24A1, CYP3A4, FGF23 (vitamin D catabolic process; The chemical reactions and pathways resulting in the breakdown of vitamin D, any of a group of related, fat-soluble compounds that are derived from delta-5,7 steroids and play a central role in calcium metabolism. Specific forms of vitamin D include calciferol (ergocalciferol; vitamin D2) and cholecalciferol (calciol; vitamin D3). (Gene Ontology, GO_0042369))
CEL, CST3, ITGB1, VSIR (regulation of collagen catabolic process; Any process that modulates the rate, frequency or extent of collagen catabolism. Collagen catabolism is the proteolytic chemical reactions and pathways resulting in the breakdown of collagen in the extracellular matrix. (Gene Ontology, GO_0010710))
BLM, RAD51, SPIDR (cellular response to camptothecin; Any process that results in a change in state or activity of a cell (in terms of movement, secretion, enzyme production, gene expression, etc.) as a result of a camptothecin stimulus. (Gene Ontology, GO_0072757))
SHH (regulation of sclerotome development; Any process that modulates the rate, frequency, or extent of the progression of the sclerotome over time, from its initial formation to the mature structure. The sclerotome is the portion of the somite that will give rise to a vertebra. (Gene Ontology, GO_0061190))
BMP4, JAK3, PTCRA (negative regulation of thymocyte apoptotic process; Any process that stops, prevents, or reduces the frequency, rate or extent of thymocyte death by apoptotic process. (Gene Ontology, GO_0070244))
FMO1, FMO2, FMO5, KCNAB2 (NADPH oxidation; A metabolic process that results in the oxidation of reduced nicotinamide adenine dinucleotide, NADPH, to the oxidized form, NADP. (Gene Ontology, GO_0070995))
KRT5 (intermediate filament polymerization)
ADRB1, FXR1, HCRTR2, NR1D1, PER3, PTGDS (regulation of circadian sleep/wake cycle; Any process that modulates the frequency, rate or extent of the circadian sleep/wake cycle. (Gene Ontology, GO_0042749))
ADSL, ASS1, NAGS, OTC (arginine biosynthetic process; The chemical reactions and pathways resulting in the formation of arginine, 2-amino-5-(carbamimidamido)pentanoic acid. (Gene Ontology, GO_0006526))
CDH13, LCP1 (low-density lipoprotein particle mediated signaling; A series of molecular signals mediated by the detection of low-density lipoprotein particle. (Gene Ontology, GO_0055096))
IGF1, PDE3A (regulation of oocyte development; Any process that modulates the rate or extent of the process whose specific outcome is the progression of an oocyte over time, from initial commitment of the cell to its specific fate, to the fully functional differentiated cell. (Gene Ontology, GO_0060281))
AK5 (ADP biosynthetic process; The chemical reactions and pathways resulting in the formation of ADP, adenosine 5'-diphosphate. (Gene Ontology, GO_0006172))
OPRM1, PTPN23, WLS (regulation of Wnt protein secretion; Any process that modulates the frequency, rate or extent of the controlled release of a Wnt protein from a cell. (Gene Ontology, GO_0061356))
